Curated gene-disease associations, DisGeNET
Organism: Homo sapiens

Congenital dislocation of radial head: NIPBL
Congenital disorder of glycosylation type 1A: PMM2
Congenital disorder of glycosylation type 1B: MPI
Congenital disorder of glycosylation type 1C: ALG6
Congenital disorder of glycosylation type 1G: ALG12
Congenital disorder of glycosylation type 1H: ALG8
Congenital disorder of glycosylation type 1J: DPAGT1
Congenital disorder of glycosylation type 1K: ALG1
Congenital disorder of glycosylation type 1L: ALG9
Congenital disorder of glycosylation type 1X: STT3B
Congenital disorder of glycosylation type 1r: DDOST
Congenital disorder of glycosylation type 1s: ALG13
Congenital disorder of glycosylation type 1w: STT3A
Congenital disorder of glycosylation type 1y: SSR4
Congenital disorder of glycosylation type 2A: MGAT2
Congenital disorder of glycosylation type 2D: B4GALT1
Congenital disorder of glycosylation type 2E: COG7
Congenital disorder of glycosylation, type 2C: SLC35C1
Congenital disorder of glycosylation, type 2G: COG1
Congenital dyserythropoietic anemia type IV: KLF1
Congenital ectodermal dysplasia of face: TWIST2, RHOA
Congenital exomphalos: CHRNA7, PCSK5
Congenital glucose-galactose malabsorption: SLC5A1
Congenital heart disease: SMAD2, MYOCD
Congenital hemangioma: GNAQ, GNA11
Congenital hereditary endothelial dystrophy: SLC4A11, OVOL2
Congenital hypogonadotropic hypogonadism: SEMA7A, KLB
Congenital hypomyelinating neuropathy: EGR2
Congenital hypoplasia of adrenal gland: NR0B1
Congenital hypoplasia of radius: FGF10, FGFR3, FGFR2
Congenital hypoplastic anemia: CAD, UMPS
Congenital idiopathic intestinal pseudoobstruction: FLNA
Congenital keratoglobus: CHRDL1
Congenital lip pits: IRF6
Congenital long QT syndrome: SCN4B
Congenital macrodactylia: PIK3CA
Congenital malformation syndrome: KYNU, HAAO
Congenital melanocytic nevus: NRAS, MC1R
Congenital microcephaly: RNF13
Congenital myasthenic syndrome ib: DOK7, GRN, AGRN
